Organism: Sus scrofa
Source: Gene Ontology annotations
Aspect: biological process
Evidence codes: IBA biological aspect of ancestor; IEA electronic annotation

Genes annotated directly (2):
- ANGPT2 (angiopoietin 2): involved in, IEA
- SERPINE1 (serpin family E member 1): involved in, IBA

Further genes annotated to more specific terms (12):
F3 SERPINF2 HPSE F2R F2 EMILIN2 ENPP4 APOH F12 THBS1 NFE2L2 HRG

GO term: positive regulation of coagulation
Any process that activates or increases the frequency, rate or extent of coagulation.
Identifier: GO:0050820
Synonyms: positive regulation of clotting; up regulation of coagulation; up-regulation of coagulation; upregulation of coagulation
Parent terms: is a regulation of coagulation; is a positive regulation of multicellular organismal process
Regulates: positively regulates coagulation
Child terms with annotated genes: positive regulation of blood coagulation (13)
